AP1B1 (Homo sapiens): relations recorded in MSigDB transcription factor motif sets

AP1B1 has its expression controlled by ELK1; ESRRA; ETS1; HNF4A; LMO2; NR2F2; PAX4; PITX2; PPARA; PPARG; SP1; TCF3; VDR.